Organism: Rattus norvegicus
Source: Gene Ontology annotations
Aspect: biological process
Evidence codes: IBA biological aspect of ancestor; IDA direct assay; IEA electronic annotation; ISO sequence orthology; ISS sequence or structural similarity

Genes annotated directly (6):
- Pml (PML nuclear body scaffold): acts upstream of or within, ISO | involved in, IEA; ISO
- E2f1 (E2F transcription factor 1): involved in, ISS; IEA; ISO
- Crip1 (cysteine rich protein 1): involved in, IBA; ISO; ISS PMID:20415737
- Bax (BCL2 associated X, apoptosis regulator): acts upstream of or within, ISO | involved in, ISS; IBA; ISO
- Hmox1 (heme oxygenase 1): involved in, IDA PMID:11854317
- Casp9 (caspase 9): involved in, IBA; IEA; ISO

Genes annotated directly: acts upstream of or within, ISO (23):
Atad5, Atm, Bad, Bak1, Brca1, Brca2, Ei24, Ercc6, Ier3, Mael, Mbd4, Mlh1, Msh2, Msh6, Myc, Nfatc4, Pik3r1, Pmaip1, Polb, Sod2, Tnf, Tnfrsf1a, Xpa

Genes annotated directly: involved in, ISO (6):
Fnip2, Ikbke, Moap1, Pcbp4, Sfn, Sirt1

Genes annotated directly: involved in, IEA; ISO (5):
Chek2, Epha2, Htra2, Topors, Hic1

Genes annotated directly: acts upstream of or within, ISO | involved in, IBA (7):
- Tnfrsf1b (TNF receptor superfamily member 1B)
- Mcl1 (MCL1 apoptosis regulator, BCL2 family member)
- Bcl2l1 (Bcl2-like 1)
- Bcl2 (BCL2, apoptosis regulator)
- Bcl2l11 (Bcl2-like 11)
- Prkdc (protein kinase, DNA-activated, catalytic subunit)
- Uaca (uveal autoantigen with coiled-coil domains and ankyrin repeats)

Genes annotated directly: involved in, IBA (5):
Casp2, Bcl2a1, Bcl2l2, Bok, Bcl2l10

Further genes annotated to more specific terms (22):
- Ep300 (EP300 lysine acetyltransferase)
- Dyrk2 (dual specificity tyrosine phosphorylation regulated kinase 2)
- Tmem109 (transmembrane protein 109)
- Ddit4 (DNA-damage-inducible transcript 4)
- Ppp2r5c (protein phosphatase 2, regulatory subunit B', gamma)
- Cdip1 (cell death-inducing p53 target 1)
- Usp28 (ubiquitin specific peptidase 28)
- Tp63 (tumor protein p63)
- Tp73 (tumor protein p73)
- Aen (apoptosis enhancing nuclease)
- Snw1 (SNW domain containing 1)
- Pycard (PYD and CARD domain containing)
- Hipk2 (homeodomain interacting protein kinase 2)
- Bag6 (BAG cochaperone 6)
- Tp53 (tumor protein p53)
- Hipk1 (homeodomain interacting protein kinase 1)
- Bcl3 (BCL3, transcription coactivator)
- Shisa5 (shisa family member 5)
- Rps27l (ribosomal protein S27-like)
- Bbc3 (Bcl-2 binding component 3)
- Phlda3 (pleckstrin homology-like domain, family A, member 3)
- Cdkn1a (cyclin-dependent kinase inhibitor 1A)

GO term: intrinsic apoptotic signaling pathway in response to DNA damage
The series of molecular signals in which an intracellular signal is conveyed to trigger the apoptotic death of a cell. The pathway is induced by the detection of DNA damage, and ends when the execution phase of apoptosis is triggered.
Identifier: GO:0008630
Parent terms: is a DNA damage response; is a intrinsic apoptotic signaling pathway
Child terms with annotated genes: intrinsic apoptotic signaling pathway in response to DNA damage by p53 class mediator (30)
